Duane syndrome
Homo sapiens, Enrichr library Rare Diseases GeneRIF Gene Lists

Set type: genes associated with a disease
Resource: https://www.ncbi.nlm.nih.gov/gene/about-generif

Genes (29):
BHLHE22 CHN1 CHRNB3 COL25A1 CPA6 ECEL1 EPHA4 FGF13 FOXL2 HOXA1 HOXD3 KIR2DL1 KIR2DL4 KIR3DL3 KIR3DP1 L1CAM MAFB PAX2 PTPRN2 ROBO3 SALL1 SALL4 TUBB3 TUBB6 UBA2
WNT3 WNT4 WNT7A XIRP2
